# MCR(WBbt:0004461)

Organism: Caenorhabditis elegans
Source: WormEnrichr library Anatomic Associations WormBase 2018
Set type: genes associated with an anatomical structure

Genes (11):
- flp-2 (SPREPIRF-amide)
- tyra-2 (Tyramine receptor tyra-2)
- inx-7 (Innexin;Innexin-7)
- inx-3 (Innexin-3)
- ceh-34 (Homeobox protein ceh-34)
- flp-21 (GLGPRPLRF-amide)
- rig-5 (Ig-like domain-containing protein)
- rig-6 (Contactin rig-6)
- mpz-1 (PDZ domain-containing protein)
- ceh-19 (Homeobox protein ceh-19)
- unc-17 (Vesicular acetylcholine transporter unc-17)
